GOBP_REGULATION_OF_ACTOMYOSIN_STRUCTURE_ORGANIZATION
Homo sapiens, MSigDB 2026.2.Hs, GO biological process

regulation of actomyosin structure organization

Exact source: GO:0110020

Members (99):
- ABL1 (ABL proto-oncogene 1, non-receptor tyrosine kinase)
- ACTG1 (actin gamma 1)
- AKAP13 (A-kinase anchoring protein 13)
- ALMS1 (ALMS1 centrosome and basal body associated protein)
- AMOT (angiomotin)
- APOA1 (apolipoprotein A1)
- ARAP1 (ArfGAP with RhoGAP domain, ankyrin repeat and PH domain 1)
- ARHGAP28 (Rho GTPase activating protein 28)
- ARHGAP6 (Rho GTPase activating protein 6)
- ARHGEF10 (Rho guanine nucleotide exchange factor 10)
- ARHGEF10L (Rho guanine nucleotide exchange factor 10 like)
- ARHGEF15 (Rho guanine nucleotide exchange factor 15)
- ARHGEF18 (Rho/Rac guanine nucleotide exchange factor 18)
- ASAP3 (ArfGAP with SH3 domain, ankyrin repeat and PH domain 3)
- BAG4 (BAG cochaperone 4)
- BMP10 (bone morphogenetic protein 10)
- CARMIL1 (capping protein regulator and myosin 1 linker 1)
- CAV3 (caveolin 3)
- CCDC88A (coiled-coil and HOOK domain protein 88A)
- CCN2 (cellular communication network factor 2)
- CD47 (CD47 molecule)
- CDC42 (cell division cycle 42)
- CGNL1 (cingulin like 1)
- CLASP1 (cytoplasmic linker associated protein 1)
- CLASP2 (cytoplasmic linker associated protein 2)
- DLC1 (DLC1 Rho GTPase activating protein)
- ECT2 (epithelial cell transforming 2)
- EDN1 (endothelin 1)
- EPHA1 (EPH receptor A1)
- EVL (Enah/Vasp-like)
- F11R (F11 receptor)
- FERMT2 (FERM domain containing kindlin 2)
- FHOD1 (formin homology 2 domain containing 1)
- FHOD3 (formin homology 2 domain containing 3)
- GPR65 (G protein-coupled receptor 65)
- INPP5K (inositol polyphosphate-5-phosphatase K)
- ITGB1BP1 (integrin subunit beta 1 binding protein 1)
- LIMCH1 (LIM and calponin homology domains 1)
- LIMK1 (LIM domain kinase 1)
- LPAR1 (lysophosphatidic acid receptor 1)
- MIR1-1 (microRNA 1-1)
- MIR138-1 (microRNA 138-1)
- MIR149 (microRNA 149)
- MIR20A (microRNA 20a)
- MIR21 (microRNA 21)
- MYLK3 (myosin light chain kinase 3)
- MYOC (myocilin)
- NF2 (NF2, moesin-ezrin-radixin like (MERLIN) tumor suppressor)
- NRP1 (neuropilin 1)
- OAZ3 (ornithine decarboxylase antizyme 3)
- PAK1 (p21 (RAC1) activated kinase 1)
- PAK2 (p21 (RAC1) activated kinase 2)
- PFN1 (profilin 1)
- PFN2 (profilin 2)
- PFN3 (profilin 3)
- PHLDB2 (pleckstrin homology like domain family B member 2)
- PIK3R1 (phosphoinositide-3-kinase regulatory subunit 1)
- PPFIA1 (PPFI scaffold protein A1)
- PPM1E (protein phosphatase, Mg2+/Mn2+ dependent 1E)
- PPM1F (protein phosphatase, Mg2+/Mn2+ dependent 1F)
- PRKD1 (protein kinase D1)
- PROX1 (prospero homeobox 1)
- PTGER4 (prostaglandin E receptor 4)
- PXN (paxillin)
- RAC1 (Rac family small GTPase 1)
- RAPGEF3 (Rap guanine nucleotide exchange factor 3)
- RGCC (regulator of cell cycle)
- RHOA (ras homolog family member A)
- RHOC (ras homolog family member C)
- RHPN1 (rhophilin Rho GTPase binding protein 1)
- RHPN2 (rhophilin Rho GTPase binding protein 2)
- RHPN2P1 (rhophilin Rho GTPase binding protein 2 pseudogene 1)
- ROCK1 (Rho associated coiled-coil containing protein kinase 1)
- ROCK2 (Rho associated coiled-coil containing protein kinase 2)
- S100A10 (S100 calcium binding protein A10)
- S1PR1 (sphingosine-1-phosphate receptor 1)
- SDC4 (syndecan 4)
- SERPINF2 (serpin family F member 2)
- SFRP1 (secreted frizzled related protein 1)
- SH3PXD2B (SH3 and PX domains 2B)
- SLC9A1 (solute carrier family 9 member A1)
- SMAD3 (SMAD family member 3)
- SMAD4 (SMAD family member 4)
- SORBS3 (sorbin and SH3 domain containing 3)
- SYNPO (synaptopodin)
- SYNPO2L (synaptopodin 2 like)
- TAC1 (tachykinin precursor 1)
- TACR1 (tachykinin receptor 1)
- TACSTD2 (tumor associated calcium signal transducer 2)
- TESK1 (testis associated actin remodelling kinase 1)
- TGFB3 (transforming growth factor beta 3)
- TGFBR1 (transforming growth factor beta receptor 1)
- TJP1 (tight junction protein 1)
- TMEFF2 (transmembrane protein with EGF like and two follistatin like domains 2)
- TPM1 (tropomyosin 1)
- TSC1 (TSC complex subunit 1)
- WAS (WASP actin nucleation promoting factor)
- WASF2 (WASP family member 2)
- WNT4 (Wnt family member 4)
